Organism: Gallus gallus
Source: Gene Ontology annotations
Aspect: molecular function
Evidence codes: IEA electronic annotation

Genes annotated directly (2):
- CAD (carbamoyl-phosphate synthetase 2, aspartate transcarbamylase, and dihydroorotase): enables, IEA
- CPS1: enables, IEA

GO term: carbamoyl-phosphate synthase (ammonia) activity
Catalysis of the reaction: 2 ATP + hydrogencarbonate + NH4+ = 2 ADP + carbamoyl phosphate + 2 H+ + phosphate.
Identifier: GO:0004087
Synonyms: carbamoyl phosphate synthase (ammonia) activity
Parent terms: is a ligase activity, forming carbon-nitrogen bonds
